Organism: Xenopus laevis
Source: Gene Ontology annotations
Aspect: molecular function
Evidence codes: ISS sequence or structural similarity

Genes annotated directly (1):
- uhrf1.S (ubiquitin-like with PHD and ring finger domains 1 S homeolog): enables, ISS

GO term: histone H3K23 ubiquitin ligase activity
Catalysis of the transfer of a ubiquitin molecule to histone 3 at the lysine-23 residue.
Identifier: GO:0140234
Parent terms: is a histone H3 ubiquitin ligase activity
